# Sox21 (SRY (sex determining region Y)-box 21)

Organism: Mus musculus
Source: TFLink, small- and large-scale evidence

Targets (1):
- Hes5 (hes family bHLH transcription factor 5)
